PLXNC1
Homo sapiens, Enrichr library Enrichr Submissions TF-Gene Coocurrence

Set type: genes that most often occur with a transcription factor in gene lists submitted by users
Resource: http://amp.pharm.mssm.edu/Enrichr

Genes (299):
ST6GAL1, RAC2, LEF1, SLC40A1, HOOK2, RGS2, WIPF1, SPON1, DLC1, CTSB, FOS, CSF1R, ARHGEF3, NRP2, DOCK8, SELPLG, NRP1, SNX10, AKAP12, IRF8, CD74, LPAR1, DDIT4, GNG2, PAG1,
SGK1, DPYSL3, CHST15, IL10RA, SLC8A1, FGL2, C3, SEMA5A, CD44, EGR1, CLEC7A, IFIT2, FLI1, ANXA1, NAV2, ADM, NTRK2, KCNJ2, THBS1, ADAM19, MGLL, SAMD9L, CDC42EP3, CMPK2, PDPK1,
PIP4K2A, S1PR1, TNC, PLA2G7, CDK6, SLC7A11, TINAGL1, SLIT2, ANKRD44, CYP1B1, CTSH, CD55, DOCK4, LPL, CD83, IGF1, ICAM1, LGALS1, TNS1, RUNX1, SULF2, GSN, MPEG1, PTP4A3, ELMO1,
BCL2, ITGB2, EDNRB, NIBAN1, KLF6, PLXND1, RTN1, TENT5C, RAB31, MAF, ATF3, SAMSN1, BCL6, IGFBP4, SYNE1, PREX1, ANK1, DUSP1, CTDSP2, ITGA4, MTSS1, DUSP6, SRGN, CACNA1A, NCF2,
DPYSL2, MEF2C, LCP2, FOSL2, NEDD9, LY86, FBN1, MAFB, GPNMB, ATXN1, PCDHB16, HECA, KCTD12, CCND2, LHFPL2, CELSR1, SERPINF1, PIK3AP1, TGFBR2, ANXA2, ITGAM, KIT, VCAM1, DUSP4, RUNX2,
SAMHD1, TIMP3, PTPRC, LYN, PLXNA2, HHAT, NR4A2, LCP1, BTG2, PLPP3, EGR2, PKN1, BTG1, TRIB2, FCER1G, DDR2, RSAD2, SEL1L3, ALOX5AP, CXCL12, PDGFRA, RASGRP1, SORL1, ETS1, LRIG1,
FRY, CREB5, GAS7, ID2, ABCA1, HOOK1, RGS1, TCF4, TYROBP, SLA, PDE4B, PTPRJ, FYB1, ENPP2, CYRIA, STAT1, MYOF, CELF2, NCOA3, EPSTI1, CYBB, ATP8A1, GASK1B, FZD9, DAB2,
TLR4, ITGAX, KLF4, QPCT, COLEC12, PRKCSH, CTSS, CAMK1D, EPHA4, TOX, EBF1, CD53, APOE, PIK3R1, CXCL10, SATB1, GADD45B, MME, ZFHX3, CLU, LYST, DAPK1, CADM1, JUN, SETBP1,
TXNIP, TNFAIP3, FN1, ALOX5, VAV3, DPP4, PIK3CD, LAPTM5, RFTN1, LRRK2, CRISPLD2, SLC2A3, CD38, LGALS3, COTL1, HOOK3, PRDM1, TNS3, COL3A1, CD36, CXCR4, NFIA, CD84, VIM, NCKAP1L,
IFIT3, NR4A3, CTSC, BHLHE40, SOCS2, NRCAM, AFF3, RORA, ENC1, MRTFA, SMARCA2, ITM2C, FYN, HCK, PLEK, MCTP1, RIPOR2, TIMP2, PTPRE, PRG2, NEDD4L, ZFP36L1, TGFBI, ZEB2, RGS18,
CORO1A, CYTH4, SPP1, SIRPA, ST8SIA4, BASP1, HDAC9, SERPINE2, CSF2RB, PRKCB, ALCAM, RASSF2, MLF2, SERPINB8, TNFRSF1B, MYO1F, GBP2, SMIM29, TRAF3, AHNAK, ARID5B, CAPG, VCAN, ARL4C, ENTPD1,
PLXDC2, IL7R, MAN1C1, DOCK2, PXDN, ITGA6, TGFBR3, CDH11, KCNMA1, ATP2B4, FGFR1, CHST11, AURKB, MARCKS, RGS10, IQGAP2, IGFBP5, CDKN1A, COL5A1, C3AR1, LRP1, CYFIP2, DOCK10, DCLK1
